Organism: Homo sapiens
Source: Harmonizome
Gene-disease associations curated from genetic association studies

diabetes mellitus, insulin-dependent; diabetes mellitus, type 1; diabetic ketoacidosis; disease susceptibility; syndrome: HLA-DQB1, HLA-DRB1
  disease cluster belonging to disease group immune (Genetic Association Database)
atherosclerosis, coronary; acute coronary syndrome: CD14
  disease cluster belonging to disease group cardiovascular (Genetic Association Database)
heart anomalies, congenital; pulmonary hypertension: BMPR2
  disease cluster belonging to disease group cardiovascular (Genetic Association Database)
ureteral neoplasms: AR
puerperal disorders; sinus thrombosis, intracranial; venous thrombosis: F2
  disease cluster belonging to disease group unknown (Genetic Association Database)
diabetes mellitus, insulin-dependent; diabetes mellitus, type 1; hypertension: ACE
  disease cluster belonging to disease group immune (Genetic Association Database)
coronary artery bypass graft: ITGB3, SERPINE1
  disease cluster belonging to disease group cardiovascular (Genetic Association Database)
homocysteine, cholesterol and vascular endothelial function: NOS3
  disease cluster belonging to disease group cardiovascular (Genetic Association Database)
multiple sclerosis, relapsing-remitting; recurrence: GPC5, HAPLN1
  disease cluster belonging to disease group immune (Genetic Association Database)
stroke, ischemic; fibrinogen: FGB
  disease cluster belonging to disease group cardiovascular (Genetic Association Database)
esophageal atresia: GSTM1, GSTP1, GSTT1
carcinoma, hepatocellular; fibrosis; lcc - liver cell carcinoma; liver cirrhosis, alcoholic; liver neoplasms: MTHFR
  disease cluster belonging to disease group cancer (Genetic Association Database)
bone marrow diseases: DMD, EEF1A1P43, TPMT
epstein-barr virus infections; hematologic neoplasms; recurrence: CCR5
  disease cluster belonging to disease group cancer (Genetic Association Database)
gastritis; precancerous conditions: IL1B, IL1RN
  disease cluster belonging to disease group unknown (Genetic Association Database)
severity of alcohol dependence: DRD2
  disease cluster belonging to disease group chemdependency (Genetic Association Database)
adenocarcinoma; atrophy; esophageal neoplasms; gastroesophageal reflux; helicobacter infections; oesophageal neoplasm: IL1B, TNF
  disease cluster belonging to disease group cancer (Genetic Association Database)
stomach neoplasms; stomach ulcer: IL1B, IL1RN
  disease cluster belonging to disease group cancer (Genetic Association Database)
gingival overgrowth, drug induced: ITGA2
  disease cluster belonging to disease group unknown (Genetic Association Database)
kidney failure; kidney; failure: ACE, APOE, GH1, GHRL
  disease cluster belonging to disease group renal (Genetic Association Database)
colonic neoplasms; neoplasm recurrence, local: IL1B, IL1RN, VEGFA
  disease cluster belonging to disease group cancer (Genetic Association Database)
arrhythmias, cardiac; myocardial ischemia: GNB3
  disease cluster belonging to disease group cardiovascular (Genetic Association Database)
hyperlipoproteinemia type iii; hypertriglyceridemia: APOA5, APOC3, APOE, LIPC, LPL
  disease cluster belonging to disease group metabolic (Genetic Association Database)
cortisol escape from dexamethasone and elevated glucose levels: ADRA2A
  disease cluster belonging to disease group metabolic (Genetic Association Database)
polycystic ovary syndrome; diabetes: PPP1R3A
  disease cluster belonging to disease group metabolic (Genetic Association Database)
fetal loss, late; pregnancy loss, recurrent: F2, F5
  disease cluster belonging to disease group reproduction (Genetic Association Database)
carcinoma, hepatocellular; lcc - liver cell carcinoma; liver neoplasms; neoplasm recurrence, local: CDH1, MSH2, TP53, VEGFA
  disease cluster belonging to disease group cancer (Genetic Association Database)
digeorge syndrome; hypertrophy: COMT
  disease cluster belonging to disease group unknown (Genetic Association Database)
high triglyceride/ low hdl cholesterol levels: LPL
  disease cluster belonging to disease group metabolic (Genetic Association Database)
chronic myeloid leukaemia.: SOCS1
  disease cluster belonging to disease group other (Genetic Association Database)

Collection: GAD Gene-Disease Associations
